ABHD5
Homo sapiens, miEAA, miRTarBase mature

microRNAs (50):
hsa-miR-8067, hsa-miR-19b-3p, hsa-miR-4650-3p, hsa-miR-548l, hsa-miR-548ak, hsa-miR-124-3p, hsa-miR-4732-5p, hsa-miR-548i, hsa-miR-3529-5p, hsa-miR-548ab, hsa-miR-575, hsa-miR-1245a, hsa-miR-8079, hsa-miR-548d-5p, hsa-miR-379-5p, hsa-miR-6508-5p, hsa-miR-4451, hsa-miR-548a-5p, hsa-miR-3973, hsa-miR-8062, hsa-miR-19a-3p, hsa-miR-7844-5p, hsa-miR-548as-5p, hsa-miR-548h-5p, hsa-miR-570-3p,
hsa-miR-548ad-5p, hsa-miR-548au-5p, hsa-miR-548aq-5p, hsa-miR-548b-5p, hsa-miR-4676-5p, hsa-miR-548c-5p, hsa-miR-548o-5p, hsa-miR-129-5p, hsa-miR-548n, hsa-miR-548am-5p, hsa-miR-548ar-5p, hsa-miR-6882-3p, hsa-miR-548w, hsa-miR-548ap-5p, hsa-miR-518a-5p, hsa-miR-527, hsa-miR-548y, hsa-miR-548ae-5p, hsa-miR-548bb-5p, hsa-miR-559, hsa-miR-1910-5p, hsa-miR-548j-5p, hsa-miR-3116, hsa-miR-548ay-5p, hsa-miR-661
